Compound: N-METHYLHISTAMINE
Species: Homo sapiens
Database: Probes & Drugs

Targets (5):
- TDP1 (tyrosyl-DNA phosphodiesterase 1): biochemical pActivity 8.15
- HRH3 (histamine receptor H3): agonist; biochemical pActivity 9.1
- TSHR (thyroid stimulating hormone receptor): biochemical pActivity 5.2
- HRH4 (histamine receptor H4): agonist; biochemical pActivity 7.6
- MTOR (mechanistic target of rapamycin kinase): cellular pActivity 5.48
